Organism: Homo sapiens
Source: miEAA, miRPathDB GO Biological process mature

microRNAs (8):
- hsa-miR-200c-3p
- hsa-miR-181a-5p
- hsa-miR-205-5p
- hsa-miR-153-3p
- hsa-miR-429
- hsa-miR-708-5p
- hsa-miR-215-5p
- hsa-miR-200b-3p

microRNA set: melanin metabolic process
